GO term: cysteine-type exopeptidase activity
Species: Xenopus laevis
Database: Gene Ontology annotations
Description: Catalysis of the hydrolysis of C- or N-terminal peptide bonds in a polypeptide chain by a mechanism in which the sulfhydryl group of a cysteine residue at the active center acts as a nucleophile.
Identifier: GO:0070004
Parent terms: is a cysteine-type peptidase activity; is a exopeptidase activity
Child terms with annotated genes: cysteine-type carboxypeptidase activity (2); cysteine-type aminopeptidase activity (2)
Aspect: molecular function
Evidence codes: IEA electronic annotation

Genes annotated directly (3):
- scrn1.L (secernin 1 L homeolog): enables, IEA
- scrn2.S (secernin 2 S homeolog): enables, IEA
- scrn3.L (secernin 3 L homeolog): enables, IEA

Further genes annotated to more specific terms (4):
- blmh.S (bleomycin hydrolase S homeolog)
- blmh.L (bleomycin hydrolase L homeolog)
- ctsz.S (cathepsin Z S homeolog)
- ctsz.L (cathepsin Z L homeolog)
